Organism: Xenopus tropicalis
Source: Gene Ontology annotations
Aspect: biological process
Evidence codes: IEA electronic annotation

Genes annotated directly (1):
- vps37b (VPS37B, ESCRT-I subunit): acts upstream of or within, IEA

GO term: multivesicular body assembly
The aggregation, arrangement and bonding together of a set of components to form a multivesicular body, a type of late endosome in which regions of the limiting endosomal membrane invaginate to form internal vesicles; membrane proteins that enter the internal vesicles are sequestered from the cytoplasm.
Identifier: GO:0036258
Synonyms: multivesicular body biogenesis; MVB biogenesis; MVB formation
Parent terms: is a multivesicular body organization; is a organelle assembly
